GO term: artery smooth muscle contraction
Species: Macaca mulatta
Database: Gene Ontology annotations
Description: A process in which force is generated within smooth muscle tissue, resulting in a change in muscle geometry. This process occurs in the artery. Force generation involves a chemo-mechanical energy conversion step that is carried out by the actin/myosin complex activity, which generates force through ATP hydrolysis. The artery is a vessel carrying blood away from the heart.
Identifier: GO:0014824
Parent terms: is a tonic smooth muscle contraction; is a vascular associated smooth muscle contraction
Aspect: biological process
Evidence codes: IEA electronic annotation

Genes annotated directly (3):
- EDN1 (endothelin 1): involved in, IEA
- EDN2 (endothelin 2): involved in, IEA
- EDNRA (endothelin receptor type A): involved in, IEA
